Organism: Homo sapiens
Source: Alliance of Genome Resources disease annotations
Evidence codes: IEA electronic annotation; IEP expression pattern

Associated genes (7):
- PLAU (plasminogen activator, urokinase): marker, IEP PMID:20584616
- HCN1 (hyperpolarization activated cyclic nucleotide gated potassium channel 1): marker via orthology, IEA based on Hcn1 (Rno)
- HCN2 (hyperpolarization activated cyclic nucleotide gated potassium and sodium channel 2): marker via orthology, IEA based on Hcn2 (Rno)
- GSTP1 (glutathione S-transferase pi 1): marker, IEP PMID:9262228
- CHI3L1 (chitinase 3 like 1): marker via orthology, IEA based on Chi3l1 (Rno)
- PLAUR (plasminogen activator, urokinase receptor): marker, IEP PMID:21971819
- IGF2 (insulin like growth factor 2): marker, IEP PMID:7521338

Further genes annotated to more specific terms (40):
ACHE, ADAM17, AIF1, BCHE, BDNF, CAMP, CD274, CD46, CRP, CXCL1, CXCL2, CXCL3, CYSLTR1, CYSLTR2, FCGR2A, IL4R, IL6, IRAK4, LGALS3, LGALS9, LGALS9B, LGALS9C, MARCO, MBL2, MIR146A,
MMP13, MMP2, MMP9, NGF, NOD2, NTRK2, PARP1, PDCD1, RELA, S100B, SERPING1, TLR2, TLR4, TNF, TREM1

Disease: meningitis
A central nervous system disease that is characterized by an inflammation of the pia-arachnoid meninges. It can be caused by growth of bacteria, fungi, or parasites within the subarachnoid space or by the growth of bacteria or viruses within the meningeal or ependymal cells.
Identifier: DOID:9471
Synonyms: meningitides; pachymeningitides; pachymeningitis
Parent terms: is a central nervous system disease; is a Inflammation
Child terms with annotated genes: meningoencephalitis (1); fungal meningitis (3); bacterial meningitis (37)
